Taenia tecta, dorsal part, layer 3
Mus musculus, Enrichr library Allen Brain Atlas

Set type: genes expressed above or below the brain average in a brain structure
Resource: http://www.brain-map.org/

Up-regulated or higher (301):
Abcc12, Acbd4, Adam12, Agbl3, Prg3, AKR1C3, Aldh3a1, Ankrd11, Aqp8, Arid3b, Armc8, Arpc1a, Asb7, Azin1, Bank1, Bbs1, Bcorl1, Bhlhb9, Blcap, Bmp3, Brf2, C11ORF96, C12ORF50, C14ORF180, C14ORF80,
C1qtnf3, C20ORF194, C8ORF58, C9ORF116, Casp9, Cbl, Ccar1, Ccl5, Ccn2, Ccnd2, Ccnj, Cd274, Cdh13, Cdh16, Cdk18, Cdk5rap1, Chmp6, Chrna2, Clec4a2, Clhc1, Cntn1, Cntrob, Col9a2, Cox15, Cox19,
Cpsf1, Cpsf4l, Cryl1, Cs, Cst6, Cxcl12, Dedd, Dennd1a, Dicer1, Dkk4, Dnajb9, Dnmt1, Dntt, Dpp4, Dpys, Drc4, Dscaml1, Dyrk1a, Ehmt1, Emp1, Entpd8, Eri1, Ets2, Fam114a2, Fam3c,
Fbln2, Figla, Flna, Fosl2, Foxred2, Ftsj3, Fubp3, Fuca2, Fzd10, Gadd45g, Gal3st2, Gas2l1, Gbx1, Gins1, Gjb4, Glra2, Gnb3, Gng4, Gnpda2, Golga4, Gpr65, Gprc5a, Grem2, Grip1, Grk3,
Grk5, Gtf2h3, Gtpbp4, Guf1, Hao2, Heatr1, Hes1, Hook1, Hoxa10, Hoxb4, Hspa13, Hspa1l, Ifit1, Igsf1, Igsf21, Il5, Ipo5, Ism1, Kank1, Kcng1, Kcng2, Kdm5a, Klhl21, Krt15, Lama4,
Lamc1, Lgals12, Lin7a, Lins1, Lipt1, LOC102288414, Lrrc15, Lrrc63, LTO1, Lyzl1, Man2b1, Man2b2, Mapk3, Marchf7, Mas1, Matcap1, Matn2, Mbtps2, Mcph1, Mctp1, Med10, Med11, Mesp1, Mgat4c, Mmp21,
Mmp7, Morn4, Mpdz, Mrgprd, Mrm2, Mtmr6, Mtx2, Mybl1, Myo15a, Myot, Nasp, Ncapg2, Ndst3, Ndst4, Ndufc2, Nectin1, Nhp2, Nipal3, Nipsnap2, Nr0b1, Nsun3, Ntpcr, Nudt16, Or10w1, Or1q1,
OR7C1, Ormdl1, Oxtr, Papss1, Pcdhb5, Pck1, Pcsk5, Pdcd5, Pdgfc, Pfdn4, Phf13, Pik3c3, Pik3ip1, Piwil2, Pla2g4c, Plekha2, Plekha3, Ccn3, Pold1, Ppfibp1, Ppil1, Prdm4, Prf1, Prmt1, Prom1,
Prpf3, Prpsap1, Prr15l, Psma8, Ptgs1, Ptn, Ptp4a3, Ptpn1, Ptprg, Ptprh, Rab22a, Rab26, Rab39b, Rack1, Rapsn, Rbm18, Rbm45, Rftn1, Rims4, Rnasel, Rnf183, Rpp40, S100g, Sdk2, Sec24d,
Sec61a2, Sec61b, Sema4b, Sla, Serpina12, Setdb1, Sgo2a, Sh2d6, Sh3rf1, Six5, Slc15a4, Slc25a21, Slc30a10, Slc35f1, Slc35f5, Slc49a4, Slc60a1, SLCO1A2, Slitrk4, Snta1, Socs3, Sox5, Sp8, Spata16, STRA13,
Stxbp2, Styxl2, Surf4, Tafa2, Tarbp2, Tbc1d14, Tbx2, Tcf3, Tchhl1, Tead4, Tex22, Tfap2e, Tfpi2, Thbs4, Thra, Tjap1, Tm4sf20, Tmem121, Tmem127, Tmem175, Tmem240, Tmem245, Tmem40, Tmem63c, Tmem94,
Top2a, Tra2b, Trim21, Trp53inp1, Tslp, Tulp3, Ubl5, Usp37, Utp15, Vamp2, Vcl, Vhl, Vit, Wif1, Wnt3, Wnt5b, Wnt7b, Xpc, Ypel1, Zbtb33, Zfp786, Zfr, Zmynd15, ZNF729, ZNF839,
Znrf4

Down-regulated or lower (300):
Acer2, Acsbg1, Acsm5, Actl9, Adap2, Adgrg3, Adipor2, Adpgk, Aebp1, Aen, Afp, Agmat, Aifm1, Als2cl, Ampd2, Angpt2, Angptl1, Ankrd55, Arhgap24, Arhgap9, Arhgef40, Arrdc1, Arrdc2, As3mt, Atp4a,
Bcl2l14, Btd, C11ORF74, C12ORF66, C16ORF93, C1ORF194, C1ra, C2cd3, C6ORF165, C6ORF211, Cables1, Cavin1, Ccdc137, Ccdc54, Cckar, Cd40, Cd46, Cdh22, Cdkn2aip, Cdkn2d, Cdyl, Cep350, Cfap57, Cfl2, Chrac1,
Cited1, Cog8, Commd5, Crot, Crybb1, Crygn, Csad, Csrp3, Cubn, Cyp26b1, Cytl1, Dach1, DAZ2, Dbp, Dgcr2, Dlx5, Dpy19l2, Dsn1, Dtx3l, Eci1, Efcab9, Efemp1, Eif2b3, Elovl1, Emb,
Epha1, Epha8, Ephb2, Ephb4, Ephx3, Esrp2, Etfrf1, Evpl, Exosc3, Exosc4, F2r, Fam149a, Fbxo40, Fbxw8, Fcgbp, Fcrl1, Fnta, Fntb, Frrs1, Fzd9, G0s2, Gas2, Gbp4, Gca, Gcgr,
Rgs16, Gemin7, Gins4, Gjb6, Gldn, Gpld1, Greb1, Grhpr, Grk1, Gsto2, Guca1a, Guca2a, Hcn2, Hdac10, Herc6, Hes6, Hmg20b, Hmgcll1, Hps6, Hspb8, Htr4, Htra2, Idi1, Ifng, Igfals,
Il12rb1, Il1r1, Il33, Il6st, Impg1, Ip6k3, Iqub, Izumo3, Jaml, Kank2, Kcnj10, KIAA1751, Kif6, Klb, Krt8, Lamb2, Lepr, Letmd1, LOC100129924, Lrg1, Lrguk, Lrrc32, Lrrcc1, Lrriq4, Ltbp3,
Map3k6, Gck, Gckr, Mcat, Mcc, Med31, Mepe, Mid1ip1, Mill2, Mlxipl, Mob3a, Mos, Morn2, Mphosph6, Mrgprf, Mrgprx2, Mtrr, Mtss1, Nagpa, Nck1, Ncr1, Nfkbib, Nfkbie, Nkapl, Nlrc3,
Nlrp12, Nudt12, Nudt17, Nudt5, Numa1, Nxn, Nxt2, Olig3, Or52d1, Otx2, P4ha3, Pcdhb16, Pcolce2, Pdcd1lg2, Pgap6, Pglyrp1, Pgm3, Pigt, Pklr, Pla2r1, Plcb2, Plcd1, Plekha4, Plekha8, Pno1,
Pnpla7, Poglut1, Pomc, Pparg, Prkd1, Prodh2, Prr15, Prr5l, Prss36, Ptprcap, Rab4b, Rab9b, Rabl2, Rbms3, Rcan3, Recql4, Reep4, Rhbdf2, Rhoc, Rnase6, Rnaseh2c, Rnf115, Rnf170, Rnf185, Samd15,
Scn9a, Sdr9c7, Sdsl, Septin6, Sftpd, Sh2b2, Shh, Sigmar1, Slc16a6, Slc22a5, Slc25a45, Slc29a4, Slc2a5, Slc34a2, Slc39a8, Slc3a1, Slc4a2, Slc6a9, Slc7a10, Slco4a1, Snip1, Sntn, Snx9, Sowahd, Sox21,
Spef2, Spg7, Sstr5, St8sia6, Stap2, Stard10, Stard9, Stat1, Syt8, Taf13, TAS2R4, Tcerg1, Tex101, Tgif1, Timm17b, Timm8a1, Tmem126b, Tmem150b, Tmem154, Tmem160, Tmem167, Tmem208, Tmprss11d, Tmprss4, Tmt1b,
Tnni2, Traf3ip2, Tram1l1, Trim28, Trim29, Tssk3, Ttc34, Ube2i, Ublcp1, Ucp3, Ush1c, Washc4, Wfdc9, Yars1, Yipf2, Yipf6, Zc3h8, Zcwpw2, Zfhx4, Zfp37, Zfp512, Zfp609, ZNF566, ZNF606, Znhit6
